Organism: Drosophila melanogaster
Source: Alliance of Genome Resources disease annotations
Evidence codes: IEA electronic annotation

Associated genes (1):
- Eph (Eph receptor tyrosine kinase): implicated via orthology, IEA based on EPHA2 (Hsa), Epha2 (Mmu)

Disease: cataract 6 multiple types
A cataract that has material basis in heterozygous mutation in the EPHA2 gene on chromosome 1p36.
Identifier: DOID:0110229
Synonyms: age-cortical cataract 2; age-related cortical cataract 2; age-related cortical cataract 6; ARCC2; CTPP1; CTRCT6
Parent terms: is a autosomal dominant disease; is a cataract
